Organism: Homo sapiens
Source: ChEA3 tissue library, all tissues
Content: genes co-expressed with the factor in samples of this tissue

Co-expressed genes (300):
AC002400.1, INCA1, SYCP1, SPATA22, RAD51AP2, AC004381.6, SYCP3, RP11-927P21.8, TOPAZ1, SMC1B, RP11-219I21.1, CETN3, SPO11, MAP9, AF224669.3, AC073476.1, SLC38A6, ADAMTS14, MROH9, RNF212B, RPL12P39, SYCE1, MAJIN, NMU, CTC-340A15.1,
SEL1L2, ZCWPW1, RIBC2, ENTHD1, MEIOB, HORMAD2, LDHAP1, RPS26P54, SLC25A31, DMRTB1, RP11-463H24.1, CCDC73, C8orf88, RPL9P25, RP13-130D24.1, DDX4, TEX11, VN1R110P, TDRD9, SMPX, KASH5, HDC, CTCFL, FKBP6, PSMD10,
SPDYA, STK31, ARHGAP15, RP11-301G21.1, CYTL1, SENP7, C18orf63, CPA3, HERC5, SAGE1, CLC, OR51B5, TP53TG3B, ST13P4, RP11-763B22.7, CYB5R5, RP5-1056L3.3, AC090804.1, RPL9P29, RP11-536C10.1, PRAME, PSMA8, RP11-446H18.1, OR2B2, CTC-425K20.1,
ASNSP1, CCNL2P1, MS4A2, C14orf39, ICA1L, ZCCHC7, TESMIN, SHCBP1L, ADGRF5P1, MYADML, FTCDNL1, TRIM4, AL360294.1, XKR3, AL645728.1, RP11-526A4.1, CTD-2116N17.1, SETD4, INSL6, SPATA21, OR4C2P, RPL9P7, CYP2AC1P, AC133551.1, RP11-180I4.1,
CTC-756D1.1, MSH5, OR2B6, RPL7P15, CENPU, RPL7P10, RP11-543B16.1, RP11-12M9.3, CH507-216K13.1, SAG, MTND4P32, DSCR4, OR6E1P, ASZ1, ASIC4, ZPBP2, MCMDC2, RP11-153M7.3, AC018463.5, TEX19, OR2A1, RP11-257K9.8, DYNAP, MTO1, MEIKIN,
POLG2, RNF113B, TEX13D, RP13-824C8.2, LCN15, DMRTC2, RP11-368M16.3, CTD-2301A4.1, OLA1, DSCR8, ZRANB3, CATSPERG, SLC4A1AP, MAGEC1, SYCP2, HDAC6, SNRPEP10, AC015977.5, ABCB10P4, ANKRD7, EPPIN, SPATA6L, RGR, RP11-1396O13.2, SLC25A33,
AL590762.6, C3orf85, GOLGA2P11, RP11-291L19.1, CCDC122, SSX1, AC016712.2, CTB-85P21.1, MRE11, CBX3P2, GAPDHP42, CTD-2192J16.15, CHRM5, NDUFAF6, ZSCAN30, ALDH1A2, TRAV18, SLC22A2, RP11-555K12.2, CTD-2290C23.1, BCAP29, AC006978.6, RP11-562I5.1, AC068522.4, CARF,
KCNK15, ESRRB, OR11A1, SPATA7, RP11-548K12.4, LINC02898, C10orf143, TCAF2, HHEX, PCNPP3, BTLA, PI4KAP1, ZNF726, RPS3AP6, ALG13, RPL21P134, STAT4, CFAP68, F2RL3, MAGEA12, RP11-324H7.1, DPP8, CCDC144A, RPS3AP25, AC090505.5,
UNGP1, DUTP2, GLT8D2, SLC44A5, RP11-334E6.2, LPO, RP11-536P16.5, PCDHA4, RPL13AP25, AL365202.1, TRBV7-9, SAXO1, ZNF527, CTD-2290P7.1, CCDC150, IGHV4-31, ZNF541, TEX12, RP11-179A10.2, HEXD, TIMCC, MYB, VWA5B1, SYT17, MPP4,
C2CD4D, RP11-190C22.1, RP11-61L23.2, ZNF233, INIP, PRKCB, RP1-76C18.1, AC108059.1, TEX14, AC007326.1, GTF2IP7, CHAF1A, POU5F2, RPL9P5, HTRA4, ACTG1P9, YAF2, ZNF138, PDZD7, KISS1R, NPM1P12, NPM1P18, TAF1A, HEATR6, C18ORF21,
RP11-619A10.1, LDHAL6B, RP11-876N24.1, UFD1, DMC1, RPL5P9, FAUP1, ZNF100, SYCE2, ANKRD18DP, TP53TG3F, SBSPON, YAE1, AC007347.1, PHF8, SHISAL2A, FAM106A, FAM9C, RPL23AP45, BANK1, FRG1DP, PARP6, ATP5MGP2, NPM1P34, MTHFD1L,
NOS1, FAM9B, CCDC169, RP11-318C24.1, FAM78B, AUNIP, ZNF707, PPIE, KCNMB3, ERICH1, ERO1A, RPL21P136, PAGE2B, CNTRL, TRIM26BP, RPL23AP53, TRAF2, VN1R85P, USP6, SEC24B, GAPT, PDCL2, TDRD6, RP11-454P7.3, HLA-U

Transcription factor: PRDM9 (PR/SET domain 9)
